microRNA set: Bmp2
Species: Mus musculus
Database: miEAA, miRTarBase mature

microRNAs (9):
- mmu-miR-129-5p
- mmu-miR-1897-5p
- mmu-miR-27a-3p
- mmu-miR-362-5p
- mmu-miR-378b
- mmu-miR-501-5p
- mmu-miR-541-5p
- mmu-miR-687
- mmu-miR-9-5p
